Organism: Homo sapiens
Source: miEAA, GO Annotations indirect mature

microRNAs (1318):
hsa-miR-18a-3p, hsa-miR-1302, hsa-miR-1276, hsa-miR-4693-5p, hsa-miR-195-5p, hsa-miR-3915, hsa-miR-1208, hsa-miR-4742-3p, hsa-miR-519c-3p, hsa-miR-6748-5p, hsa-miR-4531, hsa-miR-4509, hsa-miR-6763-5p, hsa-miR-520d-5p, hsa-miR-6768-3p, hsa-miR-3158-5p, hsa-miR-4251, hsa-miR-4677-3p, hsa-miR-6895-3p, hsa-miR-1827, hsa-miR-101-3p, hsa-miR-139-3p, hsa-miR-6509-3p, hsa-miR-5588-5p, hsa-miR-4257,
hsa-miR-4514, hsa-miR-6811-5p, hsa-miR-30e-5p, hsa-miR-4797-5p, hsa-miR-496, hsa-miR-5698, hsa-miR-92a-3p, hsa-miR-548as-5p, hsa-miR-5586-3p, hsa-miR-4483, hsa-miR-609, hsa-miR-1270, hsa-miR-760, hsa-miR-18b-5p, hsa-let-7i-5p, hsa-miR-4773, hsa-miR-5590-5p, hsa-miR-6837-3p, hsa-miR-548ae-5p, hsa-miR-4705, hsa-miR-6772-3p, hsa-miR-4284, hsa-miR-4789-5p, hsa-miR-6885-3p, hsa-miR-6796-3p,
hsa-miR-1275, hsa-miR-1260b, hsa-miR-4524b-5p, hsa-miR-922, hsa-miR-1233-5p, hsa-miR-7-5p, hsa-miR-5687, hsa-miR-520d-3p, hsa-miR-4307, hsa-miR-624-3p, hsa-miR-6770-5p, hsa-miR-4315, hsa-miR-186-3p, hsa-miR-373-5p, hsa-miR-6501-3p, hsa-miR-6787-3p, hsa-miR-516a-3p, hsa-miR-1343-3p, hsa-miR-302d-5p, hsa-miR-371b-5p, hsa-miR-4688, hsa-miR-4700-5p, hsa-miR-548a-5p, hsa-miR-6839-3p, hsa-miR-3179,
hsa-miR-3689e, hsa-miR-1224-5p, hsa-miR-31-5p, hsa-miR-3121-3p, hsa-miR-548e-3p, hsa-miR-7847-3p, hsa-miR-4428, hsa-miR-1258, hsa-miR-1278, hsa-miR-892c-3p, hsa-miR-6785-5p, hsa-miR-548aj-3p, hsa-miR-542-5p, hsa-miR-3943, hsa-miR-1225-3p, hsa-miR-675-5p, hsa-miR-6884-5p, hsa-miR-6510-5p, hsa-miR-297, hsa-miR-25-5p, hsa-miR-548ac, hsa-miR-6796-5p, hsa-miR-4744, hsa-miR-215-5p, hsa-miR-4795-5p,
hsa-miR-7843-5p, hsa-miR-3925-3p, hsa-miR-5001-5p, hsa-miR-22-3p, hsa-miR-145-5p, hsa-miR-339-3p, hsa-miR-6834-3p, hsa-miR-4703-5p, hsa-miR-141-3p, hsa-miR-6814-5p, hsa-miR-4298, hsa-miR-6882-5p, hsa-miR-200c-3p, hsa-miR-520e-3p, hsa-miR-3136-5p, hsa-miR-548aq-5p, hsa-miR-5693, hsa-miR-6752-3p, hsa-miR-5684, hsa-miR-197-3p, hsa-miR-6819-3p, hsa-miR-3921, hsa-miR-27b-3p, hsa-miR-181a-2-3p, hsa-miR-376b-3p,
hsa-miR-1304-5p, hsa-miR-4745-5p, hsa-miR-4755-3p, hsa-miR-4525, hsa-miR-6821-3p, hsa-miR-4711-5p, hsa-miR-5680, hsa-miR-6853-5p, hsa-miR-4736, hsa-miR-633, hsa-miR-6756-3p, hsa-miR-6894-5p, hsa-miR-6849-3p, hsa-miR-630, hsa-miR-1301-3p, hsa-miR-4719, hsa-miR-212-5p, hsa-miR-377-3p, hsa-miR-1271-5p, hsa-miR-4280, hsa-miR-193a-5p, hsa-miR-4667-5p, hsa-miR-6720-5p, hsa-miR-6799-5p, hsa-miR-7157-3p,
hsa-miR-548ao-5p, hsa-miR-199a-5p, hsa-miR-3135b, hsa-miR-127-3p, hsa-miR-1-5p, hsa-miR-4741, hsa-miR-3194-3p, hsa-miR-4999-3p, hsa-miR-4796-3p, hsa-miR-615-3p, hsa-miR-100-3p, hsa-miR-122b-3p, hsa-miR-4279, hsa-miR-582-5p, hsa-miR-4791, hsa-miR-7108-3p, hsa-miR-940, hsa-let-7c-3p, hsa-miR-3133, hsa-miR-6873-5p, hsa-miR-410-3p, hsa-miR-4761-5p, hsa-miR-6742-3p, hsa-miR-3924, hsa-miR-211-5p,
hsa-miR-106b-5p, hsa-miR-506-5p, hsa-miR-3202, hsa-miR-372-5p, hsa-miR-212-3p, hsa-miR-6824-3p, hsa-miR-4684-5p, hsa-miR-1-3p, hsa-miR-556-5p, hsa-miR-548w, hsa-miR-6820-3p, hsa-miR-762, hsa-miR-3666, hsa-miR-4681, hsa-miR-520a-3p, hsa-miR-887-5p, hsa-miR-508-3p, hsa-miR-5582-3p, hsa-miR-181d-5p, hsa-miR-758-3p, hsa-miR-92a-2-5p, hsa-miR-1292-3p, hsa-miR-185-3p, hsa-miR-3150b-3p, hsa-miR-5196-5p,
hsa-miR-6877-3p, hsa-miR-7156-3p, hsa-miR-299-5p, hsa-miR-4654, hsa-miR-4735-3p, hsa-miR-4496, hsa-miR-423-3p, hsa-miR-660-3p, hsa-miR-4644, hsa-miR-4302, hsa-miR-2110, hsa-miR-6755-3p, hsa-miR-127-5p, hsa-miR-6840-3p, hsa-miR-1227-3p, hsa-miR-450b-5p, hsa-miR-512-3p, hsa-miR-384, hsa-miR-4506, hsa-miR-3616-5p, hsa-miR-4753-3p, hsa-miR-6511b-5p, hsa-miR-548n, hsa-miR-122b-5p, hsa-miR-586,
hsa-miR-506-3p, hsa-miR-511-3p, hsa-miR-26a-5p, hsa-miR-1343-5p, hsa-miR-6772-5p, hsa-miR-2113, hsa-miR-875-5p, hsa-miR-15b-5p, hsa-miR-4324, hsa-miR-3658, hsa-miR-6753-5p, hsa-miR-6848-3p, hsa-miR-302a-3p, hsa-miR-1909-3p, hsa-miR-103b, hsa-miR-4660, hsa-miR-6856-5p, hsa-miR-6776-5p, hsa-miR-202-3p, hsa-miR-4433b-3p, hsa-miR-4430, hsa-miR-4692, hsa-miR-4277, hsa-miR-873-3p, hsa-miR-548ay-5p,
hsa-miR-340-5p, hsa-miR-3646, hsa-miR-26b-5p, hsa-miR-200a-3p, hsa-miR-155-5p, hsa-miR-192-3p, hsa-miR-670-3p, hsa-miR-548y, hsa-miR-3191-5p, hsa-miR-5691, hsa-miR-4423-5p, hsa-miR-6870-5p, hsa-miR-4640-3p, hsa-miR-519b-3p, hsa-miR-6845-3p, hsa-miR-3679-3p, hsa-miR-6739-3p, hsa-miR-4270, hsa-miR-6863, hsa-miR-6731-5p, hsa-miR-3672, hsa-miR-938, hsa-miR-6780a-3p, hsa-miR-761, hsa-miR-5003-5p,
hsa-miR-562, hsa-miR-4720-5p, hsa-miR-192-5p, hsa-miR-570-3p, hsa-miR-7856-5p, hsa-miR-4709-5p, hsa-let-7f-2-3p, hsa-miR-1293, hsa-miR-4701-3p, hsa-miR-1911-3p, hsa-miR-6889-3p, hsa-miR-6800-3p, hsa-miR-6807-5p, hsa-miR-6752-5p, hsa-miR-23a-3p, hsa-miR-4775, hsa-miR-7852-3p, hsa-miR-4276, hsa-miR-138-1-3p, hsa-miR-6791-5p, hsa-miR-134-3p, hsa-miR-4642, hsa-miR-6797-5p, hsa-miR-6733-5p, hsa-miR-1287-3p,
hsa-miR-520g-3p, hsa-miR-5579-5p, hsa-miR-4473, hsa-miR-6804-5p, hsa-miR-3682-3p, hsa-miR-449c-5p, hsa-miR-1185-5p, hsa-miR-6735-5p, hsa-miR-1295b-3p, hsa-miR-301a-5p, hsa-miR-6085, hsa-miR-6506-5p, hsa-miR-7114-5p, hsa-miR-1272, hsa-miR-520c-3p, hsa-miR-548ag, hsa-miR-4637, hsa-miR-376a-3p, hsa-miR-873-5p, hsa-miR-214-3p, hsa-miR-1234-3p, hsa-miR-4769-5p, hsa-miR-4709-3p, hsa-miR-6881-3p, hsa-miR-548az-5p,
hsa-miR-431-5p, hsa-miR-190a-3p, hsa-miR-17-5p, hsa-miR-32-3p, hsa-miR-92b-5p, hsa-miR-3153, hsa-miR-3159, hsa-let-7d-5p, hsa-miR-1915-5p, hsa-miR-1297, hsa-miR-363-3p, hsa-miR-3143, hsa-miR-5004-3p, hsa-miR-181a-5p, hsa-miR-490-3p, hsa-miR-6825-5p, hsa-miR-6827-5p, hsa-miR-505-5p, hsa-miR-4443, hsa-miR-5089-5p, hsa-miR-3926, hsa-miR-4784, hsa-miR-5011-5p, hsa-miR-4512, hsa-miR-373-3p,
hsa-miR-139-5p, hsa-miR-4477a, hsa-miR-4711-3p, hsa-miR-1251-3p, hsa-miR-4472, hsa-miR-140-5p, hsa-miR-513a-3p, hsa-miR-4786-3p, hsa-miR-520f-3p, hsa-miR-4539, hsa-miR-154-5p, hsa-miR-3663-5p, hsa-miR-548o-5p, hsa-miR-599, hsa-miR-6513-5p, hsa-miR-5591-5p, hsa-miR-302f, hsa-miR-921, hsa-miR-4781-3p, hsa-miR-6766-5p, hsa-miR-4729, hsa-miR-6078, hsa-miR-4448, hsa-miR-6884-3p, hsa-miR-513a-5p,
hsa-miR-4689, hsa-miR-548d-3p, hsa-miR-100-5p, hsa-miR-5697, hsa-miR-6811-3p, hsa-miR-4772-3p, hsa-miR-133a-3p, hsa-miR-1252-5p, hsa-miR-6783-5p, hsa-miR-519d-3p, hsa-miR-548z, hsa-miR-3652, hsa-miR-3141, hsa-miR-520a-5p, hsa-miR-208b-5p, hsa-miR-1468-3p, hsa-miR-3606-5p, hsa-miR-7110-5p, hsa-miR-1184, hsa-miR-34a-3p, hsa-miR-6789-5p, hsa-miR-99a-5p, hsa-miR-6722-3p, hsa-miR-619-5p, hsa-miR-664b-3p,
hsa-miR-511-5p, hsa-miR-874-5p, hsa-miR-331-5p, hsa-miR-542-3p, hsa-miR-4320, hsa-miR-8054, hsa-miR-3175, hsa-miR-6780a-5p, hsa-miR-616-5p, hsa-miR-7849-3p, hsa-miR-6867-5p, hsa-miR-1255b-5p, hsa-miR-3124-3p, hsa-miR-18a-5p, hsa-miR-150-5p, hsa-miR-6165, hsa-miR-596, hsa-miR-29b-1-5p, hsa-miR-302a-5p, hsa-miR-6778-5p, hsa-miR-4639-5p, hsa-miR-6515-5p, hsa-miR-6088, hsa-miR-181b-2-3p, hsa-miR-93-3p,
hsa-miR-5689, hsa-miR-3671, hsa-miR-331-3p, hsa-miR-920, hsa-miR-30d-5p, hsa-miR-7111-3p, hsa-miR-143-3p, hsa-miR-3680-3p, hsa-miR-2861, hsa-miR-4498, hsa-miR-302b-5p, hsa-miR-7703, hsa-miR-4659a-3p, hsa-miR-484, hsa-miR-6829-5p, hsa-miR-6806-3p, hsa-miR-551b-5p, hsa-miR-4295, hsa-miR-203a-3p, hsa-miR-7845-5p, hsa-miR-3689c, hsa-miR-1279, hsa-miR-4507, hsa-miR-338-5p, hsa-miR-148b-3p,
hsa-miR-24-3p, hsa-miR-1470, hsa-miR-3189-3p, hsa-miR-3140-3p, hsa-miR-2392, hsa-miR-450a-1-3p, hsa-miR-1267, hsa-miR-15b-3p, hsa-miR-6500-3p, hsa-miR-583, hsa-miR-6715b-5p, hsa-miR-221-3p, hsa-miR-335-5p, hsa-miR-516b-3p, hsa-miR-6790-3p, hsa-miR-4653-5p, hsa-miR-500a-5p, hsa-miR-5580-3p, hsa-miR-6504-3p, hsa-miR-5699-5p, hsa-miR-217-5p, hsa-miR-2116-3p, hsa-miR-544a, hsa-miR-302e, hsa-miR-7154-3p,
hsa-miR-6781-3p, hsa-miR-6804-3p, hsa-miR-6749-3p, hsa-miR-4722-3p, hsa-miR-125b-5p, hsa-miR-4685-3p, hsa-miR-6082, hsa-miR-216a-3p, hsa-miR-4492, hsa-miR-3161, hsa-miR-6747-3p, hsa-miR-4435, hsa-miR-485-5p, hsa-miR-6757-5p, hsa-miR-708-5p, hsa-miR-6513-3p, hsa-miR-383-5p, hsa-miR-149-5p, hsa-miR-4674, hsa-miR-4524b-3p, hsa-miR-6842-3p, hsa-miR-8085, hsa-miR-4481, hsa-miR-3650, hsa-miR-3662,
hsa-miR-548ad-5p, hsa-miR-548bb-3p, hsa-miR-548aj-5p, hsa-miR-764, hsa-let-7a-5p, hsa-miR-5190, hsa-miR-616-3p, hsa-miR-30c-1-3p, hsa-miR-1255a, hsa-miR-9-5p, hsa-miR-4421, hsa-miR-6771-3p, hsa-miR-1261, hsa-miR-324-3p, hsa-miR-4668-3p, hsa-miR-150-3p, hsa-miR-4649-3p, hsa-miR-4648, hsa-miR-6758-5p, hsa-miR-4632-5p, hsa-miR-4420, hsa-miR-3665, hsa-miR-222-5p, hsa-miR-3649, hsa-miR-548k,
hsa-miR-4264, hsa-miR-6842-5p, hsa-miR-141-5p, hsa-let-7a-3p, hsa-miR-4292, hsa-miR-204-5p, hsa-miR-550b-2-5p, hsa-miR-432-5p, hsa-miR-186-5p, hsa-miR-1233-3p, hsa-miR-5193, hsa-miR-1238-3p, hsa-miR-125a-5p, hsa-miR-889-5p, hsa-miR-3162-3p, hsa-miR-6832-3p, hsa-miR-6893-5p, hsa-miR-4306, hsa-miR-4487, hsa-miR-3151-5p, hsa-miR-6765-5p, hsa-miR-193b-3p, hsa-miR-557, hsa-miR-1250-3p, hsa-miR-296-5p,
hsa-miR-6843-3p, hsa-miR-93-5p, hsa-miR-4439, hsa-miR-606, hsa-miR-4671-3p, hsa-miR-369-3p, hsa-miR-491-3p, hsa-miR-6747-5p, hsa-miR-548p, hsa-miR-548aw, hsa-miR-6501-5p, hsa-miR-1283, hsa-miR-4759, hsa-miR-503-5p, hsa-miR-548j-5p, hsa-miR-891a-3p, hsa-miR-1292-5p, hsa-miR-634, hsa-miR-30c-5p, hsa-miR-371a-5p, hsa-miR-550a-5p, hsa-miR-149-3p, hsa-miR-15a-3p, hsa-miR-5692a, hsa-miR-4287,
hsa-miR-4676-5p, hsa-miR-1248, hsa-miR-6879-5p, hsa-miR-6080, hsa-miR-3928-3p, hsa-miR-4675, hsa-miR-4687-5p, hsa-miR-532-3p, hsa-miR-5187-3p, hsa-miR-3122, hsa-miR-144-3p, hsa-miR-335-3p, hsa-miR-548am-3p, hsa-miR-30d-3p, hsa-miR-30e-3p, hsa-miR-548ba, hsa-miR-661, hsa-miR-2681-5p, hsa-miR-8485, hsa-miR-500b-5p, hsa-miR-320a-3p, hsa-miR-555, hsa-miR-5091, hsa-miR-4779, hsa-miR-27a-3p,
hsa-miR-548h-3p, hsa-miR-211-3p, hsa-miR-3621, hsa-miR-5189-3p, hsa-miR-877-3p, hsa-miR-4272, hsa-miR-1193, hsa-miR-3188, hsa-miR-519a-3p, hsa-miR-548at-5p, hsa-miR-943, hsa-miR-214-5p, hsa-miR-6797-3p, hsa-miR-3928-5p, hsa-miR-6886-3p, hsa-miR-363-5p, hsa-miR-3692-5p, hsa-miR-4714-3p, hsa-miR-6507-5p, hsa-miR-92b-3p, hsa-miR-1249-5p, hsa-miR-95-5p, hsa-miR-3689b-5p, hsa-miR-3689b-3p, hsa-miR-200b-3p,
hsa-miR-101-5p, hsa-miR-138-5p, hsa-miR-548h-5p, hsa-miR-4440, hsa-miR-3675-3p, hsa-miR-3605-5p, hsa-miR-7110-3p, hsa-miR-584-3p, hsa-miR-3978, hsa-miR-3911, hsa-miR-10b-5p, hsa-miR-3606-3p, hsa-miR-4731-5p, hsa-miR-504-5p, hsa-miR-6875-3p, hsa-miR-6132, hsa-miR-503-3p, hsa-miR-4643, hsa-miR-3174, hsa-miR-2114-3p, hsa-miR-375-3p, hsa-miR-323a-5p, hsa-miR-6124, hsa-miR-6809-3p, hsa-miR-125a-3p,
hsa-miR-582-3p, hsa-miR-653-3p, hsa-miR-548ai, hsa-miR-4713-5p, hsa-miR-10a-5p, hsa-miR-603, hsa-let-7c-5p, hsa-miR-4499, hsa-miR-194-5p, hsa-miR-6818-3p, hsa-miR-6716-5p, hsa-miR-575, hsa-miR-548au-5p, hsa-miR-3913-5p, hsa-miR-3125, hsa-miR-29c-3p, hsa-miR-4776-5p, hsa-miR-489-3p, hsa-miR-3192-5p, hsa-miR-505-3p, hsa-miR-6730-5p, hsa-miR-3150a-3p, hsa-miR-383-3p, hsa-miR-4676-3p, hsa-miR-1825,
hsa-miR-3613-3p, hsa-miR-3973, hsa-miR-6758-3p, hsa-miR-6830-3p, hsa-miR-16-1-3p, hsa-miR-4470, hsa-miR-4500, hsa-miR-3129-3p, hsa-miR-3977, hsa-miR-664a-3p, hsa-miR-567, hsa-miR-362-5p, hsa-miR-548m, hsa-miR-876-3p, hsa-miR-98-5p, hsa-miR-1238-5p, hsa-miR-6871-5p, hsa-miR-153-5p, hsa-miR-3529-3p, hsa-miR-6126, hsa-miR-1251-5p, hsa-miR-512-5p, hsa-miR-126-5p, hsa-miR-1236-3p, hsa-miR-6736-5p,
hsa-miR-4668-5p, hsa-miR-4680-3p, hsa-miR-3619-5p, hsa-miR-498-5p, hsa-miR-20b-5p, hsa-miR-208a-5p, hsa-miR-9-3p, hsa-miR-6089, hsa-miR-3127-3p, hsa-miR-5003-3p, hsa-miR-3689a-5p, hsa-miR-499a-3p, hsa-miR-7162-5p, hsa-miR-4268, hsa-miR-205-5p, hsa-miR-6792-3p, hsa-miR-21-5p, hsa-miR-6779-3p, hsa-miR-1257, hsa-miR-569, hsa-miR-7111-5p, hsa-miR-3916, hsa-miR-502-3p, hsa-miR-559, hsa-miR-206,
hsa-miR-4490, hsa-miR-6858-5p, hsa-miR-5010-5p, hsa-miR-7977, hsa-miR-3941, hsa-miR-590-5p, hsa-miR-548ae-3p, hsa-miR-7152-5p, hsa-miR-4271, hsa-miR-5696, hsa-miR-6508-5p, hsa-miR-3622b-3p, hsa-miR-541-5p, hsa-miR-548ah-5p, hsa-miR-3619-3p, hsa-miR-4659b-5p, hsa-miR-1264, hsa-miR-4447, hsa-miR-29a-5p, hsa-miR-433-5p, hsa-miR-605-3p, hsa-miR-135a-5p, hsa-miR-5090, hsa-miR-106a-3p, hsa-miR-3618,
hsa-miR-301a-3p, hsa-miR-6727-3p, hsa-miR-4330, hsa-miR-106a-5p, hsa-let-7b-5p, hsa-miR-6514-3p, hsa-miR-6079, hsa-miR-744-3p, hsa-miR-142-5p, hsa-miR-23a-5p, hsa-miR-6890-3p, hsa-miR-6499-3p, hsa-miR-3668, hsa-miR-4772-5p, hsa-miR-548az-3p, hsa-miR-103a-3p, hsa-miR-1226-3p, hsa-miR-29b-3p, hsa-miR-5197-5p, hsa-miR-6511a-5p, hsa-miR-618, hsa-miR-8077, hsa-miR-486-3p, hsa-miR-1273h-5p, hsa-miR-216b-3p,
hsa-miR-495-5p, hsa-miR-4289, hsa-miR-5589-5p, hsa-miR-4740-3p, hsa-miR-32-5p, hsa-miR-4725-3p, hsa-miR-4300, hsa-miR-103a-2-5p, hsa-miR-219a-5p, hsa-miR-153-3p, hsa-miR-21-3p, hsa-miR-7844-5p, hsa-miR-4433b-5p, hsa-miR-942-5p, hsa-miR-4325, hsa-miR-4262, hsa-miR-124-3p, hsa-miR-936, hsa-miR-4800-5p, hsa-miR-24-2-5p, hsa-miR-7-1-3p, hsa-miR-4728-5p, hsa-miR-6131, hsa-miR-574-5p, hsa-miR-16-5p,
hsa-miR-4465, hsa-miR-367-5p, hsa-miR-3201, hsa-miR-548av-5p, hsa-miR-526b-3p, hsa-miR-6756-5p, hsa-miR-4659b-3p, hsa-miR-4762-5p, hsa-miR-6836-5p, hsa-miR-6736-3p, hsa-miR-6764-3p, hsa-miR-143-5p, hsa-miR-4502, hsa-miR-8067, hsa-miR-4659a-5p, hsa-miR-4763-5p, hsa-miR-96-5p, hsa-miR-6805-3p, hsa-miR-183-5p, hsa-miR-5589-3p, hsa-miR-3651, hsa-miR-3940-5p, hsa-miR-4432, hsa-miR-3134, hsa-miR-3674,
hsa-miR-642a-5p, hsa-miR-5699-3p, hsa-miR-4700-3p, hsa-miR-424-5p, hsa-miR-526b-5p, hsa-miR-374b-5p, hsa-miR-216a-5p, hsa-miR-23b-3p, hsa-miR-602, hsa-miR-676-5p, hsa-miR-625-5p, hsa-miR-5583-3p, hsa-miR-4738-3p, hsa-miR-7159-5p, hsa-miR-4273, hsa-miR-6864-3p, hsa-miR-6512-3p, hsa-miR-588, hsa-miR-378a-5p, hsa-miR-6505-3p, hsa-miR-6808-5p, hsa-miR-6779-5p, hsa-miR-454-5p, hsa-miR-342-3p, hsa-miR-30a-5p,
hsa-miR-6844, hsa-miR-3688-3p, hsa-miR-455-5p, hsa-miR-5008-5p, hsa-miR-20a-3p, hsa-miR-27a-5p, hsa-miR-548b-5p, hsa-miR-4712-3p, hsa-miR-4493, hsa-miR-4652-3p, hsa-miR-34b-5p, hsa-miR-30a-3p, hsa-miR-6880-5p, hsa-miR-151a-5p, hsa-miR-564, hsa-miR-31-3p, hsa-miR-548s, hsa-miR-889-3p, hsa-miR-129-2-3p, hsa-miR-2682-3p, hsa-miR-338-3p, hsa-miR-587, hsa-miR-576-5p, hsa-miR-1976, hsa-miR-593-3p,
hsa-miR-6515-3p, hsa-miR-4778-3p, hsa-miR-296-3p, hsa-miR-328-3p, hsa-miR-3689f, hsa-miR-5187-5p, hsa-miR-6887-3p, hsa-miR-5195-5p, hsa-miR-4768-5p, hsa-miR-548a-3p, hsa-miR-4782-3p, hsa-miR-2467-3p, hsa-miR-646, hsa-miR-5583-5p, hsa-miR-1252-3p, hsa-miR-7150, hsa-miR-6081, hsa-miR-507, hsa-miR-301b-5p, hsa-miR-4797-3p, hsa-miR-4679, hsa-miR-4263, hsa-miR-3907, hsa-miR-25-3p, hsa-miR-4743-3p,
hsa-miR-4454, hsa-miR-128-3p, hsa-miR-4701-5p, hsa-miR-6083, hsa-miR-636, hsa-miR-759, hsa-miR-1182, hsa-miR-4735-5p, hsa-miR-4635, hsa-miR-4793-3p, hsa-miR-548ar-5p, hsa-miR-6740-5p, hsa-miR-501-3p, hsa-miR-539-5p, hsa-miR-140-3p, hsa-miR-573, hsa-miR-381-3p, hsa-miR-548aq-3p, hsa-miR-4753-5p, hsa-miR-6745, hsa-miR-671-5p, hsa-miR-362-3p, hsa-miR-4477b, hsa-miR-6726-5p, hsa-miR-6858-3p,
hsa-miR-4524a-5p, hsa-miR-185-5p, hsa-miR-4329, hsa-miR-4463, hsa-miR-137-3p, hsa-miR-3163, hsa-miR-6721-5p, hsa-miR-548ap-5p, hsa-miR-146a-5p, hsa-miR-4802-3p, hsa-miR-508-5p, hsa-miR-19b-1-5p, hsa-miR-4267, hsa-miR-432-3p, hsa-miR-4723-5p, hsa-miR-425-5p, hsa-miR-4695-3p, hsa-miR-4505, hsa-miR-6823-3p, hsa-miR-454-3p, hsa-miR-4790-5p, hsa-miR-30b-3p, hsa-miR-4529-5p, hsa-miR-4645-3p, hsa-miR-372-3p,
hsa-miR-4707-5p, hsa-miR-329-3p, hsa-miR-4304, hsa-miR-1228-3p, hsa-miR-7153-5p, hsa-miR-5000-5p, hsa-miR-7107-5p, hsa-miR-6868-3p, hsa-miR-3923, hsa-miR-4673, hsa-miR-8068, hsa-miR-20a-5p, hsa-miR-4786-5p, hsa-miR-3679-5p, hsa-miR-302c-5p, hsa-miR-9500, hsa-miR-767-5p, hsa-miR-30b-5p, hsa-miR-409-3p, hsa-miR-6826-5p, hsa-miR-3065-5p, hsa-miR-502-5p, hsa-miR-4662a-5p, hsa-miR-452-5p, hsa-miR-4517,
hsa-miR-34c-5p, hsa-miR-6841-3p, hsa-miR-302c-3p, hsa-miR-520h, hsa-miR-4519, hsa-miR-548x-3p, hsa-miR-361-5p, hsa-miR-2278, hsa-miR-1185-1-3p, hsa-miR-4770, hsa-miR-33a-5p, hsa-miR-6734-3p, hsa-miR-130a-3p, hsa-miR-1910-3p, hsa-miR-6738-3p, hsa-miR-181c-5p, hsa-miR-133a-5p, hsa-miR-6090, hsa-miR-6883-5p, hsa-miR-4776-3p, hsa-miR-6073, hsa-miR-656-3p, hsa-miR-4269, hsa-miR-199a-3p, hsa-miR-613,
hsa-miR-665, hsa-miR-519e-5p, hsa-miR-515-5p, hsa-miR-5690, hsa-miR-5007-3p, hsa-miR-23b-5p, hsa-miR-520b-3p, hsa-miR-34a-5p, hsa-miR-1180-3p, hsa-miR-1304-3p, hsa-miR-337-3p, hsa-miR-33b-5p, hsa-miR-4678, hsa-miR-509-3p, hsa-miR-4656, hsa-miR-6737-3p, hsa-miR-4691-5p, hsa-miR-4793-5p, hsa-miR-590-3p, hsa-miR-6859-5p, hsa-miR-4803, hsa-miR-223-5p, hsa-miR-130b-5p, hsa-let-7b-3p, hsa-miR-422a,
hsa-miR-5787, hsa-miR-3611, hsa-miR-6742-5p, hsa-miR-7151-3p, hsa-miR-6793-3p, hsa-miR-1224-3p, hsa-miR-5582-5p, hsa-miR-196a-5p, hsa-miR-3187-3p, hsa-miR-6740-3p, hsa-miR-3685, hsa-miR-7112-3p, hsa-miR-3115, hsa-miR-4495, hsa-miR-655-3p, hsa-miR-132-3p, hsa-miR-641, hsa-miR-194-3p, hsa-miR-1277-5p, hsa-miR-4311, hsa-miR-7854-3p, hsa-miR-3140-5p, hsa-miR-374a-5p, hsa-miR-34c-3p, hsa-miR-4722-5p,
hsa-miR-1305, hsa-miR-5692b, hsa-miR-8089, hsa-miR-4278, hsa-miR-548d-5p, hsa-miR-4475, hsa-miR-4436b-3p, hsa-miR-524-5p, hsa-miR-3681-3p, hsa-miR-944, hsa-miR-4423-3p, hsa-miR-1306-5p, hsa-miR-8063, hsa-miR-5585-5p, hsa-miR-4469, hsa-miR-3184-3p, hsa-miR-5703, hsa-miR-663a, hsa-miR-4455, hsa-miR-128-1-5p, hsa-miR-19a-3p, hsa-miR-6818-5p, hsa-miR-548ax, hsa-miR-1587, hsa-miR-570-5p,
hsa-miR-3659, hsa-miR-421, hsa-miR-3154, hsa-miR-147a, hsa-miR-4799-3p, hsa-miR-199b-3p, hsa-miR-5571-5p, hsa-miR-3975, hsa-miR-3617-5p, hsa-miR-5700, hsa-miR-548i, hsa-miR-124-5p, hsa-miR-499b-3p, hsa-miR-4438, hsa-miR-548ar-3p, hsa-miR-3130-3p, hsa-miR-4707-3p, hsa-miR-1265, hsa-miR-5047, hsa-miR-6872-3p, hsa-miR-6760-3p, hsa-miR-106b-3p, hsa-miR-545-3p, hsa-miR-4677-5p, hsa-miR-4795-3p,
hsa-miR-199b-5p, hsa-miR-939-5p, hsa-miR-6775-5p, hsa-miR-4715-3p, hsa-miR-4733-5p, hsa-miR-1296-5p, hsa-miR-6762-5p, hsa-miR-607, hsa-miR-7156-5p, hsa-miR-300, hsa-miR-193a-3p, hsa-miR-374c-5p, hsa-miR-3129-5p, hsa-miR-412-3p, hsa-miR-3667-3p, hsa-miR-6739-5p, hsa-miR-651-5p, hsa-miR-584-5p, hsa-miR-4434, hsa-miR-3185, hsa-miR-6870-3p, hsa-miR-6780b-5p, hsa-miR-324-5p, hsa-miR-190a-5p, hsa-miR-3120-3p,
hsa-miR-301b-3p, hsa-miR-8066, hsa-miR-766-5p, hsa-miR-548j-3p, hsa-miR-203a-5p, hsa-miR-1253, hsa-miR-3942-5p, hsa-miR-4790-3p, hsa-miR-548as-3p, hsa-miR-330-5p, hsa-miR-543, hsa-miR-4699-3p, hsa-miR-644a, hsa-miR-133b, hsa-miR-4533, hsa-miR-449b-3p, hsa-miR-589-3p, hsa-miR-2682-5p, hsa-miR-411-5p, hsa-miR-326, hsa-miR-4441, hsa-miR-222-3p, hsa-miR-4468, hsa-miR-6852-5p, hsa-miR-5010-3p,
hsa-miR-361-3p, hsa-miR-497-5p, hsa-miR-29a-3p, hsa-miR-6813-5p, hsa-miR-579-3p, hsa-miR-146b-5p, hsa-miR-3609, hsa-miR-6788-5p, hsa-miR-6847-5p, hsa-miR-4716-5p, hsa-miR-4665-5p, hsa-let-7f-1-3p, hsa-miR-6783-3p, hsa-miR-1262, hsa-miR-548c-3p, hsa-miR-5590-3p, hsa-miR-2467-5p, hsa-miR-3622a-3p, hsa-miR-3942-3p, hsa-miR-191-5p, hsa-miR-6768-5p, hsa-miR-4646-5p, hsa-miR-504-3p, hsa-miR-548am-5p, hsa-miR-7-2-3p,
hsa-miR-3689a-3p, hsa-miR-6878-5p, hsa-miR-6833-3p, hsa-miR-5192, hsa-miR-4458, hsa-miR-202-5p, hsa-miR-146a-3p, hsa-miR-466, hsa-miR-34b-3p, hsa-miR-593-5p, hsa-miR-5088-3p, hsa-miR-142-3p, hsa-miR-181b-5p, hsa-miR-483-3p, hsa-miR-7705, hsa-miR-3614-5p, hsa-miR-122-5p, hsa-miR-766-3p, hsa-miR-744-5p, hsa-miR-4494, hsa-miR-6845-5p, hsa-miR-6076, hsa-miR-874-3p, hsa-miR-190b-5p, hsa-miR-4516,
hsa-miR-302b-3p, hsa-miR-574-3p, hsa-miR-6828-5p, hsa-miR-513c-3p, hsa-miR-24-1-5p, hsa-miR-4666a-3p, hsa-miR-210-3p, hsa-miR-129-5p, hsa-miR-5008-3p, hsa-miR-711, hsa-miR-3667-5p, hsa-miR-6748-3p, hsa-miR-548l, hsa-miR-4536-5p, hsa-miR-3934-5p, hsa-miR-548g-5p, hsa-miR-4530, hsa-miR-1183, hsa-miR-4314, hsa-miR-4789-3p, hsa-miR-939-3p, hsa-miR-4774-5p, hsa-miR-4645-5p, hsa-miR-4433a-5p, hsa-miR-1207-3p,
hsa-miR-3190-5p, hsa-miR-6765-3p, hsa-miR-378a-3p, hsa-miR-26a-1-3p, hsa-miR-6743-5p, hsa-miR-132-5p, hsa-miR-429, hsa-miR-107, hsa-miR-494-3p, hsa-miR-6732-3p, hsa-miR-4467, hsa-miR-6888-5p, hsa-miR-129-1-3p, hsa-miR-4427, hsa-miR-4266, hsa-miR-130b-3p, hsa-miR-6838-5p, hsa-miR-15a-5p, hsa-miR-367-3p, hsa-miR-6806-5p, hsa-miR-4282, hsa-miR-548ak, hsa-miR-451b, hsa-miR-6754-5p, hsa-miR-1185-2-3p,
hsa-miR-3164, hsa-miR-548ab, hsa-miR-576-3p, hsa-miR-629-3p, hsa-miR-5739, hsa-miR-3677-5p, hsa-miR-3620-5p, hsa-miR-4433a-3p, hsa-miR-629-5p, hsa-miR-4670-3p, hsa-miR-935, hsa-miR-4747-5p, hsa-miR-769-5p, hsa-miR-548x-5p, hsa-miR-3622b-5p, hsa-miR-6516-5p, hsa-miR-6824-5p, hsa-miR-302d-3p, hsa-miR-548bb-5p, hsa-miR-6778-3p, hsa-miR-554, hsa-miR-6776-3p, hsa-miR-181b-3p, hsa-miR-2115-5p, hsa-miR-491-5p,
hsa-miR-548ah-3p, hsa-let-7g-5p, hsa-miR-4524a-3p, hsa-miR-4717-3p, hsa-miR-3148, hsa-miR-6794-5p, hsa-miR-30c-2-3p, hsa-miR-2355-5p, hsa-miR-548f-3p, hsa-miR-5196-3p, hsa-miR-561-3p, hsa-miR-765, hsa-miR-3929, hsa-miR-548c-5p, hsa-miR-4667-3p, hsa-miR-98-3p, hsa-miR-548f-5p, hsa-miR-4716-3p, hsa-miR-548t-5p, hsa-miR-6503-3p, hsa-miR-4768-3p, hsa-miR-216b-5p, hsa-miR-4523, hsa-miR-627-3p, hsa-miR-4305,
hsa-miR-3622a-5p, hsa-miR-6733-3p, hsa-miR-19b-3p, hsa-miR-218-5p, hsa-miR-6821-5p, hsa-miR-5692c, hsa-let-7e-5p, hsa-miR-4478, hsa-miR-640, hsa-miR-7106-5p, hsa-miR-382-5p, hsa-miR-181c-3p, hsa-miR-3160-5p, hsa-miR-204-3p, hsa-let-7f-5p, hsa-miR-374b-3p, hsa-miR-1322, hsa-miR-4781-5p

microRNA set: positive regulation of canonical Wnt signaling pathway (GO:0090263)
